Organism: Homo sapiens
Source: Gene Ontology annotations
Aspect: molecular function
Evidence codes: EXP inferred from experiment; IBA biological aspect of ancestor; IDA direct assay; IEA electronic annotation; IMP mutant phenotype; ISS sequence or structural similarity; NAS non-traceable author statement; TAS traceable author statement

Genes annotated directly (6):
- CPSF3 (cleavage and polyadenylation specific factor 3): enables, ISS; IBA; IEA
- DCP2 (decapping mRNA 2): enables, IMP (part of negative regulation of telomere maintenance via telomerase) PMID:26950371
- PLD3 (phospholipase D family member 3): enables, IDA PMID:34620855; IDA PMID:38697119; IEA
- PLD4 (phospholipase D family member 4): enables, IDA PMID:34620855; IDA PMID:38697119; IDA PMID:40931063; IEA
- XRN1 (5'-3' exoribonuclease 1): enables, IMP (has input RNAcentral:URS00004A7003_9606; part of negative regulation of telomere maintenance via telomerase) PMID:26950371; IDA (part of mRNA catabolic process; has output N(6)-methyladenosine) PMID:33472058; TAS; ISS; 2 more
- XRN2 (5'-3' exoribonuclease 2): enables, TAS PMID:10409438; EXP PMID:23482395; TAS; IEA; 1 more

Complexes and other annotated entities (3):
- RNA decapping and exonuclease complex, DCP1B variant: enables, NAS PMID:24510189
- RNA decapping and exonuclease complex, DCP1A variant: enables, NAS PMID:24510189
- Histone pre-RNA core cleavage complex: enables, NAS PMID:34230059

GO term: 5'-3' RNA exonuclease activity
Catalysis of the sequential cleavage of mononucleotides from a free 5' terminus of an RNA molecule.
Identifier: GO:0004534
Synonyms: 5'-3' exoribonuclease activity
Parent terms: is a 5'-3' exonuclease activity; is a RNA exonuclease activity, producing 5'-phosphomonoesters
